Disease: autosomal recessive primary microcephaly
Species: Danio rerio
Database: Alliance of Genome Resources disease annotations
Description: A primary microcephaly characterized by microcephaly present at birth, where the brain is small but has normal architecture, and nonprogressive mental retardation that has material basis in an autosomal recessive mutation.
Identifier: DOID:0070296
Synonyms: MCPH; microcephalia vera; microcephaly vera; primary hereditary microcephaly; true microcephaly
Parent terms: is a autosomal recessive disease; is a primary microcephaly
Child terms with annotated genes: primary autosomal recessive microcephaly 20 (1); primary autosomal recessive microcephaly 21 (1); primary autosomal recessive microcephaly 22 (1); primary autosomal recessive microcephaly 23 (1); primary autosomal recessive microcephaly 24 (1); primary autosomal recessive microcephaly 25 (1); primary autosomal recessive microcephaly 28 (1); primary autosomal recessive microcephaly 29 (1); primary autosomal recessive microcephaly 30 (1); primary autosomal recessive microcephaly 31 (1); primary autosomal recessive microcephaly 15 (2); primary autosomal recessive microcephaly 7 (1); primary autosomal recessive microcephaly 14 (1); primary autosomal recessive microcephaly 5 (1); primary autosomal recessive microcephaly 19 (1); primary autosomal recessive microcephaly 8 (1); primary autosomal recessive microcephaly 13 (1); primary autosomal recessive microcephaly 12 (1); primary autosomal recessive microcephaly 1 (1); primary autosomal recessive microcephaly 3 (1); primary autosomal recessive microcephaly 11 (1); primary autosomal recessive microcephaly 17 (1); primary autosomal recessive microcephaly 16 (1); primary autosomal recessive microcephaly 6 (2); primary autosomal recessive microcephaly 4 (1); primary autosomal recessive microcephaly 9 (1); primary autosomal recessive microcephaly 2 with or without cortical malformations (1); primary autosomal recessive microcephaly 10 (1)
Evidence codes: IEA electronic annotation; TAS traceable author statement

Associated genes (6):
- knl1 (kinetochore scaffold 1): implicated via orthology, IEA based on KNL1 (Hsa)
- dync1i2a (dynein, cytoplasmic 1, intermediate chain 2a): implicated, TAS PMID:31079899
- mcph1 (microcephalin 1): implicated via orthology, IEA based on MCPH1 (Hsa)
- wdr62 (WD repeat domain 62): implicated via orthology, IEA based on WDR62 (Hsa)
- cpap (centrosome assembly and centriole elongation protein): implicated via orthology, IEA based on CPAP (Hsa)
- aspm (assembly factor for spindle microtubules): implicated via orthology, IEA based on ASPM (Hsa)

Further genes annotated to more specific terms (25):
ncaph, copb2, rrp7a, nup37, ncapd3, cep152, cdk6, sass6, phc1, mfsd2ab, cenpe, ankle2, kif14, mfsd2aa, trappc14, cdk4, bub1, cep135, ncapd2, znf335, cita, si:ch211-140l13.3, pdcd6ip, cdk5rap2, stil
